# nucleoside transport

Organism: Arabidopsis thaliana
Source: Gene Ontology annotations
Aspect: biological process
Evidence codes: IDA direct assay; IMP mutant phenotype

The directed movement of a nucleoside, a nucleobase linked to either beta-D-ribofuranose (ribonucleoside) or 2-deoxy-beta-D-ribofuranose, (a deoxyribonucleotide), into, out of or within a cell, or between cells, by means of some agent such as a transporter or pore.

Genes annotated directly (4):
- ENT4 (equilibrative nucleoside transporter 4): involved in, IDA PMID:15228386
- ENT6 (equilibrative nucleoside transporter 6): involved in, IDA PMID:15228386
- ENT7 (equilibrative nucleoside transporter 7): involved in, IDA PMID:15228386
- FUR1 (Major facilitator superfamily protein): acts upstream of or within, IMP PMID:17253988

Further genes annotated to more specific terms (26):
PUP4, PUP10, ATPUP13, AT4G18205, ENT1, PUP12, AT3G09990, PUP18, PUP5, AT4G18220, PUP19, PUP15, PUP17, PUP1, AT4G05140, PUP16, PUP11, PUP8, PUP6, PUP3, ATPUP20, PUP14, AT1G02630, PUP7, PUP2,
AT1G57980

Identifier: GO:0015858
Parent terms: is a nucleobase-containing compound transport; is a carbohydrate derivative transport
Child terms with annotated genes: nucleoside transmembrane transport (30)
